Disease: Testicular embryonal carcinoma
Species: Homo sapiens
Database: DisGeNET, all sources
UMLS: C0238448
Class: Neoplastic Process

Score below 0.1, mostly text-mined (13):
MIR383 TNFRSF8 H2AX GNE PPP1R10 TNF TP53 TP73 USP13 ARHGAP24 PICSAR MIR302A MIR513B
